Organism: Rattus norvegicus
Source: miEAA, miRWalk GO mature

microRNAs (6):
rno-miR-127-3p, rno-miR-30a-5p, rno-miR-30b-5p, rno-miR-30c-5p, rno-miR-30d-5p, rno-miR-30e-5p

microRNA set: GO0005657 replication fork
